Organism: Rattus norvegicus
Source: Gene Ontology annotations
Aspect: biological process
Evidence codes: IBA biological aspect of ancestor; IDA direct assay; IEA electronic annotation; IEP expression pattern; IMP mutant phenotype; ISO sequence orthology; ISS sequence or structural similarity

Genes annotated directly (19):
- Bglap: involved in, IEP PMID:3488316; IEA; IBA
- Col10a1 (collagen type X alpha 1 chain): involved in, IEP PMID:7649371
- Cyp19a1 (cytochrome P450, family 19, subfamily a, polypeptide 1): involved in, IEP PMID:15012600
- Dbh (dopamine beta-hydroxylase): involved in, IEP PMID:20090303
- Eng (endoglin): involved in, IEP PMID:20865666
- Epyc (epiphycan): acts upstream of or within, ISO | involved in, IBA
- Hsd17b1 (hydroxysteroid (17-beta) dehydrogenase 1): involved in, IEP PMID:15012600
- Hsd17b2 (hydroxysteroid (17-beta) dehydrogenase 2): involved in, IEP PMID:15012600
- Igf1 (insulin-like growth factor 1): involved in, IEP PMID:24735836
- Nos3 (nitric oxide synthase 3): involved in, IEP PMID:10352094
- Notum (NOTUM, palmitoleoyl-protein carboxylesterase): acts upstream of or within, IMP PMID:30622831; ISO
- Optc (opticin): involved in, IBA
- Phex (phosphate regulating endopeptidase X-linked): involved in, IEP PMID:11064151
- Ptger4 (prostaglandin E receptor 4): involved in, IDA PMID:19233324
- Rarg (retinoic acid receptor, gamma): acts upstream of or within, ISO | involved in, ISO
- Srd5a1 (steroid 5 alpha-reductase 1): involved in, IEP PMID:15012600
- Srd5a2 (steroid 5 alpha-reductase 2): involved in, IEP PMID:15012600
- Tgm2 (transglutaminase 2): involved in, ISS
- Twist1 (twist family bHLH transcription factor 1): involved in, IEP PMID:8773900

Genes annotated directly: involved in, ISS; ISO (7):
Akap13 Ctdspl2 Dym Gja1 Myoc Sulf1 Vkorc1

Genes annotated directly: acts upstream of or within, ISO (58):
- Amer1 (APC membrane recruitment protein 1)
- Ankrd11 (ankyrin repeat domain 11)
- Asxl1 (ASXL transcriptional regulator 1)
- Bbln (bublin coiled coil protein)
- Bbx (BBX high mobility group box domain containing)
- Becn1 (beclin 1)
- Bgn (biglycan)
- Bmp4
- Cadm1 (cell adhesion molecule 1)
- Ccser1 (coiled-coil serine-rich protein 1)
- Cfh (complement factor H)
- Chad (chondroadherin)
- Col2a1 (collagen type II alpha 1 chain)
- Col6a1 (collagen type VI alpha 1 chain)
- Cr2 (complement C3d receptor 2)
- Creld2 (CRELD disulfide isomerase 2)
- Dmd (dystrophin)
- Fgfr2 (fibroblast growth factor receptor 2)
- Fgfr3 (fibroblast growth factor receptor 3)
- Fosl2 (FOS like 2, AP-1 transcription factor subunit)
- Gulp1 (GULP PTB domain containing engulfment adaptor 1)
- Gusb (glucuronidase, beta)
- Hoxa11 (homeobox A11)
- Idua (alpha-L-iduronidase)
- Ift172 (intraflagellar transport 172)
- Ift80 (intraflagellar transport 80)
- Itgb6 (integrin subunit beta 6)
- Large1 (LARGE xylosyl- and glucuronyltransferase 1)
- Lif (LIF, interleukin 6 family cytokine)
- Lifr (LIF receptor subunit alpha)
- Mcph1 (microcephalin 1)
- Miga2 (mitoguardin 2)
- Mmp14 (matrix metallopeptidase 14)
- Mmp16 (matrix metallopeptidase 16)
- Npr2 (natriuretic peptide receptor 2)
- Nsd2 (nuclear receptor binding SET domain protein 2)
- Opa3 (outer mitochondrial membrane lipid metabolism regulator OPA3)
- Papss2 (3'-phosphoadenosine 5'-phosphosulfate synthase 2)
- Pdgfa (platelet derived growth factor subunit A)
- Pdgfc (platelet derived growth factor C)
- Poc1a (POC1 centriolar protein A)
- Prpsap2 (phosphoribosyl pyrophosphate synthetase-associated protein 2)
- Rara (retinoic acid receptor, alpha)
- Rarb (retinoic acid receptor, beta)
- Setdb1 (SET domain bifurcated histone lysine methyltransferase 1)
- Slc38a10 (solute carrier family 38, member 10)
- Smad1 (SMAD family member 1)
- Smad5 (SMAD family member 5)
- Smad9 (SMAD family member 9)
- Smpd3 (sphingomyelin phosphodiesterase 3)
- Sparc (secreted protein acidic and cysteine rich)
- Spns2 (SPNS lysolipid transporter 2, sphingosine-1-phosphate)
- Tmem38b (transmembrane protein 38B)
- Tnfsf11 (TNF superfamily member 11)
- Trim45 (tripartite motif-containing 45)
- Trip11 (thyroid hormone receptor interactor 11)
- Ttc9 (tetratricopeptide repeat domain 9)
- Tulp3 (TUB like protein 3)

Genes annotated directly: involved in, IEA; ISO (9):
- Sh3pxd2b (SH3 and PX domains 2B)
- Sulf2 (sulfatase 2)
- Lrp5 (LDL receptor related protein 5)
- Fgf8 (fibroblast growth factor 8)
- Stc1 (stanniocalcin 1)
- Ppib (peptidylprolyl isomerase B)
- Map3k7 (mitogen activated protein kinase kinase kinase 7)
- Bmp6
- Mapk11 (mitogen-activated protein kinase 11)

Genes annotated directly: involved in, ISO (12):
- Bmp2
- Bmpr1b
- Ccn4 (cellular communication network factor 4)
- Enpp1 (ectonucleotide pyrophosphatase/phosphodiesterase 1)
- Gnas (GNAS complex locus)
- Map2k6 (mitogen-activated protein kinase kinase 6)
- Mapk14 (mitogen activated protein kinase 14)
- P3h1 (prolyl 3-hydroxylase 1)
- Pls3 (plastin 3)
- Rpl13 (ribosomal protein L13)
- Slc10a7 (solute carrier family 10, member 7)
- Wnt1 (Wnt family member 1)

Further genes annotated to more specific terms (146):
Acp5, Actn3, Adamts12, Adamts17, Adamts7, Alpl, Ano6, Anxa2, Atf2, Atg9a, Atp6ap1, Axin2, Blvrb, Bnc2, Bpnt2, Ca2, Carm1, Cbs, Ccdc154, Cdx1, Cer1, Chsy1, Cited2, Col13a1, Col1a1,
Col27a1, Col3a1, Col9a1, Comp, Csgalnact1, Cst5, Ctc1, Cyp26b1, Dchs1, Dchs2, Ddr2, Dhrs3, Dlx5, Dspp, Ebp, Ecm1, Evc, Ext1, Ext2, Fam20c, Fancb, Fat4, Fbln5, Fgf18, Fgf4,
Foxc1, Foxn3, Foxp1, Frem1, Galnt3, Gh1, Ghr, Glg1, Gli3, Has2, Hoxb4, Hoxd11, Hspg2, Ifitm5, Ihh, Inppl1, Insig1, Insig2, Kdr, Lep, Lepr, Lipa, LOC100360522, Lrrc17, Lrrk1,
Ltbp3, Ltf, Matn1, Mbtps2, Mef2c, Mef2d, Megf8, Mir188, Mir222, Mmp13, Msx1, Msx2, Nab1, Nab2, Neurog1, Nfix, Nppc, Osr2, Ostn, P2rx5, Pafah1b1, Pappa2, Pax1, Pex7, Phospho1,
Pitx2, Plxnb1, Pthlh, Ptprc, Ptprv, Rab23, Ranbp3l, Rhoa, Ripply1, Ripply2, Rplp1, Runx2, Ryr1, Sbds, Scube2, Scx, Sema4d, Serpinh1, Sfrp4, Shox2, Sik3, Ski, Snx10, Sox9, Sp5,
Src, Tbxt, Tek, Tfap2a, Tgfb1, Tgfb2, Tgfb3, Tgfbr2, Thbs1, Thbs3, Tifab, Timp3, Tlr4, Tmem107, Tmem119, Tp53, Trpv4, Tsku, Xylt1, Zbtb16, Zmpste24

GO term: bone development
The process whose specific outcome is the progression of bone over time, from its formation to the mature structure. Bone is the hard skeletal connective tissue consisting of both mineral and cellular components.
Identifier: GO:0060348
Parent terms: is a animal organ development; part of skeletal system development
Child terms with annotated genes: deltoid tuberosity development (3); bone marrow development (12); bone morphogenesis (122); bone maturation (26); bone cell development (11); bone growth (42); mesenchymal cell differentiation involved in bone development (4)
